Organism: Homo sapiens
Source: ChEA3 tissue library, innate immunity
Content: genes co-expressed with the factor in samples of this tissue

Co-expressed genes (300):
PAFAH2, MICAL1, TMEM63A, ESYT1, MAN2A2, ABHD15, TEX2, RAB11FIP1, EIF2AK4, RPS6KA4, LIMD1, FHIP1A, TTC7A, TARBP1, MTMR1, TRIM65, PI4KA, ZNF852, BLTP2, NIBAN3, CAT, PPM1J, HEATR5B, RP11-203M5.6, LDC1P,
SLC23A1, TEP1, CCDC183, ARL5C, SLC47A1, RP11-100G15.10, CHD1L, ATOSA, TFCP2L1, ZNF736, GRAMD1B, KRT8P5, AC008984.6, SCARB1, GUCY2D, IRF8, PARP4, MLPH, PFKFB2, SYK, REPIN1, SLC9A7, ZBTB33, SLC1A5, CCDC50,
EPS8L2, TRAPPC12, DDI2, NCKAP1L, PPP1R3E, ST14, PLD4, DOP1B, TMIGD2, AKR1E2, SOAT1, CCDC9B, IVD, CPT1A, INPP4A, IQSEC1, RAP1GAP2, KLHL6, PACSIN1, LILRA4, PTCRA, MZB1, SLC7A6, SLC12A3, BEND3P2,
RP11-258C19.4, LRRC36, CORO2A, TP53I13, RP4-816N1.8, HEMK1, PAPLN, NOTCH4, OPN3, OFD1, ZDHHC7, SMPD3, DERL3, RFXAP, MTMR10, HHAT, DNHD1, SIDT2, KIF16B, OGT, ACOT2, GGA2, LRCOL1, CLCN5, DEF8,
P2RY1, CLIC3, WDR81, CDH23, PLEKHD1, CARMIL2, AVPI1, SLC25A47P1, ABCA7, CHAD, AC007386.3, ACSS2, SEL1L3, TUBGCP6, SLC4A11, OTULIN, ACSF2, CARD14, ZFAT, PAN2, BNIP3P41, ERGIC1, TGFBR2, NPM1P25, BLNK,
HTT, SERPINF2, OSBPL11, INTS10, UGCG, ANXA11, TP53TG5, NIN, RP11-248C1.3, BTBD1, ST6GALNAC4, FGD5, IRF4, NMT1, ICMT, CARD11, CTDSPL, GPX3, SND1, CDHR5, TRAF4, GPD1L, RASD1, ITM2C, KLHL33,
SHD, VMAC, MMP23B, TRPV2, NFATC2IP, ARHGEF18, GRK3, FAABTP, RUNX2, SCAMP5, ZNF789, WDFY4, HES2, LAMP5, NUP210, SLC26A1, TTC24, NR5A1, RBM38, IKZF1, TRPV1, RPS20P33, MAN1A1, ERN1, PRKCB,
SLC15A4, GIT2, PPARA, ZDHHC8, FAM53B, CLEC4C, MAPKAPK3, TMEM129, RGS7, SLC9C2, DSN1, MYCL, ZNF839, UNC5CL, PCYT2, HERPUD1, SLC25A30, CYP27A1, FUT7, HSPE1P18, C2CD2, HACD2, ATP2A3, TK2, KCNK16,
TM9SF2, DNM2, MBP, CCDC146, RBL1, AC087163.2, CRYM, CLIP4, ERLN, AZIN2, RELL2, CCDC186, RP11-927P21.4, SMIM5, LTA4H, FFAR4, SUMO2P19, KCNK17, CALML6, DCST1, TGFBRAP1, ADCK1, ZNF528, LRRC63, SUSD1,
SLC1A7, SUFU, SIDT1, ADAT1, PNPLA6, DGLUCY, KLF8, RP11-403P17.5, ITCH, ACOT4, CD46, JAML, RSKR, CCDC69, ARPIN, RPS24P17, DOCK11, STK11IP, BCL7A, SUZ12P1, RBL2, FAM81A, FECH, SERPINF1, LTK,
SNX1, SULF2, P2RX1, DENND4C, TMLHE, POLB, GPR146, CCDC88B, SLC46A3, ATPAF2, WDR7, PIGZ, LCN12, KIAA0930, FIG4, SMYD2, PRCD, ASB14, CHDH, RP11-244H3.4, RETREG2, HRNR, ANKRD53, PIK3CD, FCHSD2,
TPK1, PLEKHG4, ATP11B, MAP4K2, SLC12A9, PTPN18, PRPF8, ANAPC5, GPA33, MR1, MTMR12, NSUN5P1, ASB13, PIK3CG, DGKZ, LRRFIP1, TRMT2B, ASIP, POLG, LONP2, PHEX, SLC29A3, SCT, AFF1, MARVELD1

Transcription factor: ZNF589 (zinc finger protein 589)
